GO term: regulation of bone development
Species: Macaca mulatta
Database: Gene Ontology annotations
Description: Any process that modulates the frequency, rate or extent of bone development.
Identifier: GO:1903010
Parent terms: is a regulation of multicellular organismal development
Regulates: regulates bone development
Child terms with annotated genes: negative regulation of bone development (2); positive regulation of bone development (1)
Aspect: biological process
Evidence codes: IEA electronic annotation

Genes annotated directly (1):
- TNN (tenascin N): involved in, IEA

Further genes annotated to more specific terms (3):
BGLAP, GGCX, TMEM119
